Organism: Bos taurus
Source: Gene Ontology annotations
Aspect: biological process
Evidence codes: IEA electronic annotation; ISS sequence or structural similarity

Genes annotated directly (5):
- RSAD2 (radical S-adenosyl methionine domain containing 2): involved in, ISS; IEA
- IL4 (interleukin 4): involved in, IEA
- CD81 (CD81 molecule): involved in, ISS
- NLRP3 (NLR family pyrin domain containing 3): involved in, ISS
- DENND1B (DENN domain containing 1B): involved in, IEA

GO term: positive regulation of T-helper 2 cell cytokine production
Any process that activates or increases the frequency, rate or extent of T-helper 2 cell cytokine production.
Identifier: GO:2000553
Synonyms: positive regulation of Th2 cell cytokine production
Parent terms: is a positive regulation of T cell cytokine production; is a positive regulation of type 2 immune response; is a regulation of T-helper 2 cell cytokine production
Regulates: positively regulates T-helper 2 cell cytokine production
